Gene set: TG(22:5(4Z,7Z,10Z,13Z,16Z)/20:4(5Z,8Z,11Z,14Z)/18:3(9Z,12Z,15Z))
Species: Homo sapiens
Database: Harmonizome dataset HMDB Metabolites of Enzymes
Link: http://www.hmdb.ca/metabolites/HMDB55062
Set type: metabolite
Association: protein-metabolite associations by manual literature curation
Measurement: association by literature curation

Genes (34):
- DGAT1 (diacylglycerol O-acyltransferase 1)
- CPT2 (carnitine palmitoyltransferase 2)
- CEL (carboxyl ester lipase)
- LIPE (lipase E, hormone sensitive type)
- CPT1B (carnitine palmitoyltransferase 1B)
- LIPG (lipase G, endothelial type)
- APOB (apolipoprotein B)
- SLC27A1 (solute carrier family 27 member 1)
- MTTP (microsomal triglyceride transfer protein)
- PLB1 (phospholipase B1)
- CPT1A (carnitine palmitoyltransferase 1A)
- APOA1 (apolipoprotein A1)
- CETP (cholesteryl ester transfer protein)
- P4HB (prolyl 4-hydroxylase subunit beta)
- LPL (lipoprotein lipase)
- MOGAT2 (monoacylglycerol O-acyltransferase 2)
- PNPLA3 (patatin like domain 3, 1-acylglycerol-3-phosphate O-acyltransferase)
- CD36 (CD36 molecule (CD36 blood group))
- MOGAT1 (monoacylglycerol O-acyltransferase 1)
- APOA5 (apolipoprotein A5)
- PNLIPRP2 (pancreatic lipase related protein 2 (gene/pseudogene))
- MGLL (monoglyceride lipase)
- LIPC (lipase C, hepatic type)
- LIPA (lipase A, lysosomal acid type)
- LIPF (lipase F, gastric type)
- CES1 (carboxylesterase 1)
- DGAT2 (diacylglycerol O-acyltransferase 2)
- APOA4 (apolipoprotein A4)
- APOC3 (apolipoprotein C3)
- PNPLA4 (patatin like domain 4, phospholipase and triacylglycerol lipase)
- MOGAT3 (monoacylglycerol O-acyltransferase 3)
- PNLIP (pancreatic lipase)
- APOE (apolipoprotein E)
- PNLIPRP1 (pancreatic lipase related protein 1)
